mannosidase activity
Xenopus tropicalis, Gene Ontology annotations

Catalysis of the hydrolysis of mannosyl compounds, substances containing a group derived from a cyclic form of mannose or a mannose derivative.

Identifier: GO:0015923
Parent terms: is a hydrolase activity, hydrolyzing O-glycosyl compounds
Child terms with annotated genes: alpha-mannosidase activity (15); beta-mannosidase activity (1)
Aspect: molecular function
Evidence codes: IEA electronic annotation

Genes annotated directly (2):
- man2a2 (mannosidase, alpha, class 2A, member 2): enables, IEA
- man2a1 (mannosidase, alpha, class 2A, member 1): enables, IEA

Further genes annotated to more specific terms (14):
- edem1 (ER degradation enhancing alpha-mannosidase like protein 1)
- edem2 (ER degradation enhancer, mannosidase alpha-like 2)
- edem3 (ER degradation enhancer, mannosidase alpha-like 3)
- man1a1 (mannosidase, alpha, class 1A, member 1)
- man1a2 (mannosidase, alpha, class 1A, member 2)
- man1b1 (mannosidase, alpha, class 1B, member 1)
- man1c1 (mannosidase, alpha, class 1C, member 1)
- man2b1 (mannosidase, alpha, class 2B, member 1)
- man2b2 (mannosidase, alpha, class 2B, member 2)
- man2c1 (mannosidase, alpha, class 2C, member 1)
- manba (mannosidase, beta A, lysosomal)
- manea (mannosidase, endo-alpha)
- maneal (mannosidase, endo-alpha-like)
- prkacb (protein kinase cAMP-activated catalytic subunit beta)
